Leptodactylus pustulatus: curated Gene Ontology annotations
Source: UniProt-GOA
Evidence codes: EXP inferred from experiment

extracellular region (cellular component, GO:0005576)
- C0HJZ9 (Ocellatin-PT4): located in, EXP PMID:26107622
- C0HK03 (Ocellatin-PT8): located in, EXP PMID:26107622
- C0HK01 (Ocellatin-PT6): located in, EXP PMID:26107622
- C0HK02 (Ocellatin-PT7): located in, EXP PMID:26107622
- C0HJZ7 (Ocellatin-PT2): located in, EXP PMID:26107622
- C0HK00 (Ocellatin-PT5): located in, EXP PMID:26107622
- C0HJZ8 (Ocellatin-PT3): located in, EXP PMID:26107622
- C0HJZ6 (Ocellatin-PT1): located in, EXP PMID:26107622
